Relations of Homo sapiens TRARG1 in curated interaction databases, through Pathway Commons

TRARG1 interacts with APH1A (BioGRID) [PMID 32296183]; APH1B (BioGRID) [PMID 32296183]; AQP12B (BioGRID) [PMID 32296183]; AQP2 (BioGRID) [PMID 32296183]; ARL13B (BioGRID) [PMID 32296183]; ATP12A (IntAct/BioGRID) [PMID 26186194, 28514442, 33961781]; BCL2L13 (BioGRID) [PMID 32296183]; BIK (BioGRID) [PMID 32296183]; BRI3BP (BioGRID) [PMID 26186194, 33961781]; BSCL2 (BioGRID) [PMID 32296183]; BZW1 (IntAct/BioGRID) [PMID 26186194, 28514442, 33961781]; C6orf89 (BioGRID) [PMID 32296183]; CARINH (BioGRID) [PMID 32296183]; CCR4 (BioGRID) [PMID 32296183]; CD300E (BioGRID) [PMID 32296183]; CD53 (BioGRID) [PMID 32296183]; CD79A (BioGRID) [PMID 32296183]; CLDN12 (BioGRID) [PMID 32296183]; CLDN7 (BioGRID) [PMID 32296183]; CLDN8 (BioGRID) [PMID 32296183]; CLEC10A (BioGRID) [PMID 32296183]; CXCR1 (BioGRID) [PMID 32296183]; CXCR2 (BioGRID) [PMID 32296183]; DAGLA (BioGRID) [PMID 32296183]; EBP (BioGRID) [PMID 32296183].
TRARG1 interacts with EFNA4 (BioGRID) [PMID 32296183]; ELOVL4 (BioGRID) [PMID 32296183]; ERGIC3 (BioGRID) [PMID 32296183]; EXOC8 (BioGRID) [PMID 26186194, 33961781]; FNDC9 (BioGRID) [PMID 32296183]; FUT3 (BioGRID) [PMID 32296183]; GJB3 (BioGRID) [PMID 32296183]; GPR151 (BioGRID) [PMID 32296183]; GPR42 (BioGRID) [PMID 32296183]; GPR61 (BioGRID) [PMID 32296183]; GPRC5D (BioGRID) [PMID 32296183]; HSF2BP (BioGRID) [PMID 32296183]; IFNGR2 (BioGRID) [PMID 32296183]; IL3RA (BioGRID) [PMID 32296183]; KASH5 (BioGRID) [PMID 32296183]; KCNC1 (BioGRID) [PMID 32296183]; KRT34 (BioGRID) [PMID 32296183]; KRTAP5-9 (BioGRID) [PMID 32296183]; LAPTM4B (BioGRID) [PMID 32296183]; LHFPL5 (BioGRID) [PMID 32296183]; LY6E (BioGRID) [PMID 32296183]; MEOX2 (BioGRID) [PMID 32296183]; MFF (BioGRID) [PMID 32296183]; MFSD14B (BioGRID) [PMID 32296183]; MRM1 (BioGRID) [PMID 32296183].
TRARG1 interacts with MRPS18B (BioGRID) [PMID 32296183]; MTIF3 (BioGRID) [PMID 32296183]; NPFFR2 (BioGRID) [PMID 32296183]; NPY2R (BioGRID) [PMID 32296183]; ODF4 (BioGRID) [PMID 32296183]; OPN1LW (BioGRID) [PMID 32296183]; OPRM1 (BioGRID) [PMID 32296183]; OR7D4 (BioGRID) [PMID 32296183]; OSTC (BioGRID) [PMID 32296183]; PDZK1IP1 (BioGRID) [PMID 32296183]; PLEKHB2 (BioGRID) [PMID 32296183]; PSCA (BioGRID) [PMID 32296183]; RHBDL1 (BioGRID) [PMID 32296183]; RHCG (BioGRID) [PMID 32296183]; RMND1 (IntAct/BioGRID) [PMID 26186194, 28514442, 33961781]; RTP4 (BioGRID) [PMID 32296183]; SCN3B (BioGRID) [PMID 32296183]; SDCBP (BioGRID) [PMID 32296183]; SGPL1 (IntAct/BioGRID) [PMID 26186194, 28514442, 32296183, 33961781]; SLC10A1 (BioGRID) [PMID 32296183]; SLC13A4 (BioGRID) [PMID 32296183]; SLC14A2 (BioGRID) [PMID 32296183]; SLC16A2 (BioGRID) [PMID 32296183]; SLC1A5 (BioGRID) [PMID 32296183]; SLC30A2 (BioGRID) [PMID 32296183].
TRARG1 interacts with SLC34A2 (BioGRID) [PMID 32296183]; SLC35F1 (BioGRID) [PMID 32296183]; SLC36A1 (BioGRID) [PMID 32296183]; SLC38A1 (BioGRID) [PMID 32296183]; SLC38A11 (BioGRID) [PMID 32296183]; SLC38A6 (BioGRID) [PMID 32296183]; SLC39A1 (BioGRID) [PMID 32296183]; SLC7A1 (BioGRID) [PMID 32296183]; SLC7A14 (BioGRID) [PMID 32296183]; SLCO3A1 (BioGRID) [PMID 32296183]; SPAG4 (BioGRID) [PMID 32296183]; SSMEM1 (BioGRID) [PMID 32296183]; SYNPR (BioGRID) [PMID 32296183]; TAAR9 (BioGRID) [PMID 32296183]; TM4SF18 (BioGRID) [PMID 32296183]; TMC4 (BioGRID) [PMID 32296183]; TMEM179B (BioGRID) [PMID 32296183]; TMEM237 (BioGRID) [PMID 32296183]; TMEM248 (BioGRID) [PMID 32296183]; TMEM31 (BioGRID) [PMID 32296183]; TMEM45A (BioGRID) [PMID 32296183]; TMEM52B (BioGRID) [PMID 32296183]; TMEM69 (BioGRID) [PMID 32296183]; TMEM71 (BioGRID) [PMID 32296183]; TMEM80 (BioGRID) [PMID 32296183].
TRARG1 interacts with TMEM9 (BioGRID) [PMID 32296183]; TMPPE (BioGRID) [PMID 32296183]; TNPO1 (IntAct/BioGRID) [PMID 26186194, 28514442, 33961781]; TNPO2 (IntAct/BioGRID) [PMID 26186194, 28514442, 33961781]; TTYH2 (BioGRID) [PMID 32296183]; WFS1 (BioGRID) [PMID 32296183]; YIPF6 (BioGRID) [PMID 32296183]; ZDHHC4 (BioGRID) [PMID 32296183].